# skin/hair/eye pigmentation

Organism: Homo sapiens
Source: Enrichr library OMIM Expanded
Set type: genes associated with a disease
Resource: http://www.omim.org/downloads

Genes (89):
- POU2F1 (POU class 2 homeobox 1)
- PIK3R1 (phosphoinositide-3-kinase regulatory subunit 1)
- NR2F1 (nuclear receptor subfamily 2 group F member 1)
- TFAP2A (transcription factor AP-2 alpha)
- AHR (aryl hydrocarbon receptor)
- KPNA2 (karyopherin subunit alpha 2)
- CREB1 (cAMP responsive element binding protein 1)
- GNAS (GNAS complex locus)
- RELA (RELA proto-oncogene, NF-kB subunit)
- MC1R (melanocortin 1 receptor)
- OPRD1 (opioid receptor delta 1)
- TSHB (thyroid stimulating hormone subunit beta)
- CTBP1 (C-terminal binding protein 1)
- HSP90AA1 (heat shock protein 90 alpha family class A member 1)
- ARHGEF4 (Rho guanine nucleotide exchange factor 4)
- AXIN2 (axin 2)
- LHB (luteinizing hormone subunit beta)
- ADCY5 (adenylate cyclase 5)
- FUS (FUS DNA/RNA binding protein)
- JAK1 (Janus kinase 1)
- CGA (glycoprotein hormones, alpha polypeptide)
- SLC24A5 (solute carrier family 24 member 5)
- CAV1 (caveolin 1)
- PTK2 (protein tyrosine kinase 2)
- HERC2 (HECT and RLD domain containing E3 ubiquitin protein ligase 2)
- ADORA2A (adenosine A2a receptor)
- THRA (thyroid hormone receptor alpha)
- TSHR (thyroid stimulating hormone receptor)
- PPARA (peroxisome proliferator activated receptor alpha)
- CDK1 (cyclin dependent kinase 1)
- FOS (Fos proto-oncogene, AP-1 transcription factor subunit)
- AIP (AHR interacting HSP90 co-chaperone)
- IRF4 (interferon regulatory factor 4)
- PTPRU (protein tyrosine phosphatase receptor type U)
- CRHR1 (corticotropin releasing hormone receptor 1)
- SMAD1 (SMAD family member 1)
- RGS18 (regulator of G protein signaling 18)
- CCND1 (cyclin D1)
- TYR (tyrosinase)
- GNAQ (G protein subunit alpha q)
- ARNT (aryl hydrocarbon receptor nuclear translocator)
- ADRB2 (adrenoceptor beta 2)
- CEBPA (CCAAT enhancer binding protein alpha)
- APC (APC regulator of Wnt signaling pathway)
- NHERF1 (NHERF family PDZ scaffold protein 1)
- EP300 (EP300 lysine acetyltransferase)
- STAT3 (signal transducer and activator of transcription 3)
- KITLG (KIT ligand)
- HDAC2 (histone deacetylase 2)
- CSNK2A1 (casein kinase 2 alpha 1)
- PPP2CA (protein phosphatase 2 catalytic subunit alpha)
- JAK2 (Janus kinase 2)
- PTPRK (protein tyrosine phosphatase receptor type K)
- CDX2 (caudal type homeobox 2)
- CXCR2 (C-X-C motif chemokine receptor 2)
- SHEP11
- CSNK2A2 (casein kinase 2 alpha 2)
- CTNNB1 (catenin beta 1)
- ADCY2 (adenylate cyclase 2)
- ADCY1 (adenylate cyclase 1)
- IQGAP1 (IQ motif containing GTPase activating protein 1)
- GIPC1 (GIPC PDZ domain containing family member 1)
- VIPR1 (vasoactive intestinal peptide receptor 1)
- GTF2B (general transcription factor IIB)
- PTGIR (prostaglandin I2 receptor)
- IGF1R (insulin like growth factor 1 receptor)
- HNF1B (HNF1 homeobox B)
- AKAP13 (A-kinase anchoring protein 13)
- NFKB1 (nuclear factor kappa B subunit 1)
- MEN1 (menin 1)
- TPCN2 (two pore segment channel 2)
- OCA2 (OCA2 melanosomal transmembrane protein)
- CREBBP (CREB binding lysine acetyltransferase)
- DRD1 (dopamine receptor D1)
- HMGA2 (high mobility group AT-hook 2)
- NCOR2 (nuclear receptor corepressor 2)
- PRKACA (protein kinase cAMP-activated catalytic subunit alpha)
- EGFR (epidermal growth factor receptor)
- PTPN13 (protein tyrosine phosphatase non-receptor type 13)
- CAV3 (caveolin 3)
- LHCGR (luteinizing hormone/choriogonadotropin receptor)
- PLAG1 (PLAG1 zinc finger)
- SLC24A2 (solute carrier family 24 member 2)
- HNF1A (HNF1 homeobox A)
- GNAI2 (G protein subunit alpha i2)
- DRD2 (dopamine receptor D2)
- BUB1 (BUB1 mitotic checkpoint serine/threonine kinase)
- HNF4A (hepatocyte nuclear factor 4 alpha)
- SLC45A2 (solute carrier family 45 member 2)
